# Skin Diseases, Genetic

Organism: Homo sapiens
Source: Enrichr library DisGeNET
Set type: genes associated with a disease
Resource: https://www.disgenet.org

Genes (43):
FLCN, KRT1, USB1, DSP, COL17A1, ADAR, EDA, FERMT1, SERPINA13P, TGFBR1, LORICRIN, POMP, DSG1, LAMB3, ECM1, PKP1, COL7A1, KRT5, TRPV3, MBTPS2, KRT14, ITGB4, FYN, FZD6, GJB3,
KRT9, SASH1, SLC29A3, ADA, CTSC, SPINK5, SNAP29, HAND2, TGM1, GJB6, KRT10, GJB4, FOXP3, ITGA6, IGFBP3, ATP2A2, GJA1, FLG2
